Peroxiredoxin 2 induced ovarian failure
Homo sapiens, Harmonizome dataset WikiPathways Pathways 2024

Link: https://www.wikipathways.org/pathways/WP4873.html
Set type: pathway
Association: protein-pathway associations from curated pathways
Measurement: association by literature curation

Genes (8):
BAX CASP3 CYP11A1 HSD3B2 MAPK10 PARP2 PRDX2 STAR
